Gene list: PMC8155540-Table 1.xlsx-UP FSKvC-Gene Symbol
Species: Homo sapiens
Database: Enrichr library Rummagene signatures
Study: PMC8155540
Set type: gene sets mined from supplementary tables of open-access papers
Resource: https://rummagene.com/

Labelled up (510):
ACACB, ACADVL, ACER2, ACKR3, ACO1, ACTN4, ADAM19, ADAM9, ADAMTS6, ADAP2, ADGRE2, ADGRE5, ADGRF4, ADM, ADSS1, AFAP1, AFAP1L1, AFF1, AGO2, AGXT, AIP, AKAP12, ALG9, ALOX5, ALOXE3,
ALPG, ALPI, ALPP, AMPD3, ANGPT4, ANKRD13A, ANKRD37, ANXA1, ANXA4, APOA2, ARHGAP30, ARHGEF5, ARID5B, ARRDC3, ASPHD2, ATF3, ATP10D, ATP11A, ATP2B4, ATRN, AVPI1, AXIN1, BASP1, BCAR3, BHLHE40,
BIN2, BORCS5, C5AR1, CALB2, CAP2, CAPN6, CASTOR1, CAV2, CCNY, CD46, CD59, CD68, CDKN1A, CEACAM1, CEACAM21, CEACAM3, CEACAM4, CEACAM5, CEACAM6, CEACAM7, CGA, CGB1, CGB2, CGB3, CGB5,
CGB7, CGB8, CHPF, CHST11, CHSY1, CKMT1A, CKMT1B, CKMT2, CLDN10, CLEC11A, CLIC4, CLIP1, CMIP, CMKLR2, COBLL1, COG6, COL27A1, COL4A1, COL5A1, COL6A3, CORO6, COTL1, CPEB4, CPM, CRISPLD1,
CRISPLD2, CRYL1, CSF1R, CSF2RB, CSGALNACT1, CSNK1E, CSRNP1, CSRP1, CSTB, CTH, CXCR4, CXCR6, CYP11A1, CYP19A1, CYP1A1, CYP2C18, CYRIA, CYTH1, DEGS1, DENND4A, DEPDC7, DMXL1, DNAI1, DOCK11, DOP1B,
DUSP1, DUSP16, DUSP4, DUSP5, DYNC2I1, EDARADD, EEIG2, EFNA1, EFNA3, EGFR, EIF2B2, ELF1, ELF4, ELL2, ELMO1, EMILIN2, ENG, EPS8L1, ERGIC1, ERO1A, ERVFRD-1, ESYT2, ETHE1, EXPH5, EXT1,
EZR, FAM107B, FAM114A1, FAM13A, FAM156A, FAM156B, FAM43A, FANCE, FBXO32, FCRL1, FCRL2, FGD4, FGL1, FHL2, FKBP10, FKBP14, FLNB, FLT4, FMN1, FMNL2, FMO5, FNDC3A, FOS, FOSL2, FRMD4A,
FRMPD1, FSTL3, FXYD4, FYN, GADD45B, GALNT2, GALNT3, GCNT1, GDF15, GFPT1, GJA5, GLI3, GMCL1, GMCL2, GOLGA2, GPC1, GPCPD1, GPR146, GPR157, GPR87, GPT2, GPX3, GRAMD1B, GRK5, GSN,
HACL2, HBZ, HCAR2, HCAR3, HERPUD1, HEY1, HK2, HS6ST1, HSD11B2, HSD17B4, HSD3B1, HSD3B2, HSPA2, HSPB8, HSPG2, ID2, ID3, IDH2, IER3, IER5, IFNAR2, IFNGR2, IGF1R, IGSF8, IL10RB,
IL1RAP, IL2RB, INHA, INSR, IQSEC1, IRF2BP2, IRF8, ISG20, ITIH4, ITIH5, JAK1, JAZF1, KCNK1, KDELR3, KLF10, KRT17, KRT18, KRT23, KRTAP5-4, LAIR1, LAIR2, LAMC2, LAPTM4A, LBP, LEP,
LETM2, LGALS1, LGALS12, LHB, LIFR, LIN37, LITAF, LMBR1L, LMNA, LPCAT1, LRP8, LRRC1, LRRC15, LRRC32, LRRC8C, LY6K, LYN, LYPD3, MAFK, MAN1A2, MAN1C1, MANSC1, MAP3K8, MAPRE3, MARVELD1,
MAST4, MBNL3, MCTP2, MED13L, METRNL, MFSD12, MICAL3, MKNK2, MLLT11, MMP12, MOB3A, MOCOS, MRGPRD, MSH6, MTARC1, MTSS2, MXI1, MYO10, MYOF, N4BP3, NACAD, NCOA3, NDRG1, NECTIN4, NEURL1,
NFIL3, NFKBIA, NOL4L, NOTUM, NPEPL1, NR4A3, NRN1, NUCB2, OBSL1, OLR1, OPHN1, OPN3, OPTN, OR1F1, OR1F2P, OR52E6, OR52E8, OVOL1, P3H1, P3H2, P4HA1, PABIR3, PACSIN2, PADI1, PADI3,
PALM2AKAP2, PAM, PARD3, PCBP3, PCDHB6, PCSK6, PDE4D, PDE4DIP, PDGFRL, PDIA3, PDIA4, PERP, PFKP, PGF, PGM3, PHYKPL, PIK3C2B, PIP5K1C, PITX1, PLAC8, PLCD4, PLEC, PLEKHA2, PLEKHA6, PLIN2,
PPFIBP1, PPP1R15B, PPP1R3B, PRKAB2, PRKAG2, PRKCZ, PRKD3, PRND, PROCR, PRSS41, PSCA, PSG1, PSG3, PSG4, PSG6, PSG7, PSG8, PSG9, PTGDS, PTH1R, PXDC1, PXDN, PXN, QSOX1, RAB11A,
RAB17, RAB8B, RABGEF1, RALB, RALBP1, RASEF, RCN3, RDH13, RFLNB, RFPL1, RFPL2, RFPL3, RFPL4A, RFPL4AL1, RHOB, RHOBTB2, RNF133, RPS27L, RRBP1, RUSC2, RYBP, SACK1D, SAMD4A, SAMD5, SASH1,
SAT1, SCARB1, SCUBE1, SDC1, SDHA, SEC24A, SEC24D, SECISBP2L, SELENOW, SELPLG, SEMA4B, SEMA4C, SEMA6A, SEMA7A, SERINC5, SERPINE1, SERPING1, SFXN3, SGK1, SGPP1, SH3BP5, SIDT2, SIK1, SIL1, SLC16A4,
SLC25A16, SLC28A2, SLC2A1, SLC2A10, SLC30A1, SLC38A3, SLC39A8, SLC40A1, SLC43A2, SLC6A19, SLC6A3, SLC6A4, SLC6A8, SLC7A1, SLC7A8, SLCO4A1, SLN, SMPDL3B, SNAI1, SNX25, SOCS3, SP6, SPAG4, SPDYE4, SPNS2,
SPTLC3, SSH2, ST3GAL1, ST6GAL2, ST8SIA4, STAT5B, STK10, STON2, STRC, STRCP1, SWAP70, SYDE1, TANC1, TARBP1, TBC1D10A, TBX3, TET3, TEX14, TFF1, TFPI, TFRC, TGFB1, TGFBR2, TGFBR3, TINAGL1,
TINCR, TM4SF5, TMEM134, TMEM40, TMEM45A, TMEM91, TMOD1, TNFAIP2, TNFAIP3, TNFAIP8, TNFSF10, TNS3, TOM1L2, TPTEP2-CSNK1E, TREM1, TREML2, TRIB1, TRPV2, TSPAN13, TWSG1, UBE2Q2, UBN2, UGCG, UGP2, USP43,
WEE1, WNT10B, WNT7A, WSB1, YIPF6, ZBTB10, ZC3H12C, ZCCHC2, ZNF703, ZNF846
